DNA-templated Transcription Initiation (GO:0006352)
Homo sapiens, Enrichr library GO Biological Process 2026

Set type: genes annotated to a Gene Ontology biological process
Resource: http://www.geneontology.org/

Genes (94):
- BRF1 (BRF1 general transcription factor IIIB subunit)
- CAVIN1 (caveolae associated protein 1)
- CCNH (cyclin H)
- CDK7 (cyclin dependent kinase 7)
- CDK9 (cyclin dependent kinase 9)
- CRCP (CGRP receptor component)
- E2F2 (E2F transcription factor 2)
- E2F3 (E2F transcription factor 3)
- ELOA (elongin A)
- ELOB (elongin B)
- ELOC (elongin C)
- ERCC2 (ERCC excision repair 2, TFIIH core complex helicase subunit)
- ERCC3 (ERCC excision repair 3, TFIIH core complex helicase subunit)
- GTF2A2 (general transcription factor IIA subunit 2)
- GTF2B (general transcription factor IIB)
- GTF2E1 (general transcription factor IIE subunit 1)
- GTF2E2 (general transcription factor IIE subunit 2)
- GTF2F1 (general transcription factor IIF subunit 1)
- GTF2F2 (general transcription factor IIF subunit 2)
- GTF2H1 (general transcription factor IIH subunit 1)
- GTF2H2 (general transcription factor IIH subunit 2)
- GTF2H3 (general transcription factor IIH subunit 3)
- GTF2H4 (general transcription factor IIH subunit 4)
- GTF2H5 (general transcription factor IIH subunit 5)
- GTF3C1 (general transcription factor IIIC subunit 1)
- GTF3C2 (general transcription factor IIIC subunit 2)
- GTF3C3 (general transcription factor IIIC subunit 3)
- GTF3C4 (general transcription factor IIIC subunit 4)
- GTF3C5 (general transcription factor IIIC subunit 5)
- GTF3C6 (general transcription factor IIIC subunit 6)
- MAZ (MYC associated zinc finger protein)
- MED17 (mediator complex subunit 17)
- MED23 (mediator complex subunit 23)
- MED26 (mediator complex subunit 26)
- MED27 (mediator complex subunit 27)
- MED7 (mediator complex subunit 7)
- MNAT1 (MNAT1 component of CDK activating kinase)
- NAT14 (N-acetyltransferase 14 (putative))
- NCOA6 (nuclear receptor coactivator 6)
- POLR1A (RNA polymerase I subunit A)
- POLR1B (RNA polymerase I subunit B)
- POLR1C (RNA polymerase I and III subunit C)
- POLR1D (RNA polymerase I and III subunit D)
- POLR1E (RNA polymerase I subunit E)
- POLR1F (RNA polymerase I subunit F)
- POLR1G (RNA polymerase I subunit G)
- POLR1H (RNA polymerase I subunit H)
- POLR2A (RNA polymerase II subunit A)
- POLR2B (RNA polymerase II subunit B)
- POLR2C (RNA polymerase II subunit C)
- POLR2D (RNA polymerase II subunit D)
- POLR2E (RNA polymerase II, I and III subunit E)
- POLR2F (RNA polymerase II, I and III subunit F)
- POLR2G (RNA polymerase II subunit G)
- POLR2H (RNA polymerase II, I and III subunit H)
- POLR2I (RNA polymerase II subunit I)
- POLR2J (RNA polymerase II subunit J)
- POLR2K (RNA polymerase II, I and III subunit K)
- POLR2L (RNA polymerase II, I and III subunit L)
- POLR2M (RNA polymerase II subunit M)
- POLR3A (RNA polymerase III subunit A)
- POLR3B (RNA polymerase III subunit B)
- POLR3C (RNA polymerase III subunit C)
- POLR3D (RNA polymerase III subunit D)
- POLR3E (RNA polymerase III subunit E)
- POLR3F (RNA polymerase III subunit F)
- POLR3G (RNA polymerase III subunit G)
- POLR3H (RNA polymerase III subunit H)
- POLR3K (RNA polymerase III subunit K)
- POLRMT (RNA polymerase mitochondrial)
- PPARGC1A (PPARG coactivator 1 alpha)
- RRN3 (RNA polymerase I transcription factor RRN3)
- RSF1 (remodeling and spacing factor 1)
- SMARCA5 (SNF2 related chromatin remodeling ATPase 5)
- TAF1 (TATA-box binding protein associated factor 1)
- TAF10 (TATA-box binding protein associated factor 10)
- TAF11 (TATA-box binding protein associated factor 11)
- TAF12 (TATA-box binding protein associated factor 12)
- TAF13 (TATA-box binding protein associated factor 13)
- TAF1C (TATA-box binding protein associated factor, RNA polymerase I subunit C)
- TAF2 (TATA-box binding protein associated factor 2)
- TAF4 (TATA-box binding protein associated factor 4)
- TAF4B (TATA-box binding protein associated factor 4b)
- TAF5 (TATA-box binding protein associated factor 5)
- TAF6 (TATA-box binding protein associated factor 6)
- TAF7 (TATA-box binding protein associated factor 7)
- TAF8 (TATA-box binding protein associated factor 8)
- TBP (TATA-box binding protein)
- TBPL1 (TATA-box binding protein like 1)
- TBPL2 (TATA-box binding protein like 2)
- TFAM (transcription factor A, mitochondrial)
- TFB1M (transcription factor B1, mitochondrial)
- TFB2M (transcription factor B2, mitochondrial)
- UBTF (upstream binding transcription factor)
